Organism: Homo sapiens
Source: Probes & Drugs

Targets (4):
- BCHE (butyrylcholinesterase): covalent; biochemical pActivity 4.88
- ACHE (acetylcholinesterase (Yt blood group)): biochemical pActivity 5.04
- MAOA (monoamine oxidase A): biochemical pActivity 4.48
- MAOB (monoamine oxidase B): biochemical pActivity 4.49

Compound: PD168459
